Organism: Mus musculus
Source: Alliance of Genome Resources curated wild-type expression
Aspect: anatomical structure

Genes expressed here (4):
- Aplnr (apelin receptor): (TS15, RNA in situ) PMID:10473142
- Fn1 (fibronectin 1): (TS17, RNA in situ) PMID:12663486
- Hand2 (heart and neural crest derivatives expressed 2): (TS15, RNA in situ) PMID:10393122
- Tmsb4x (thymosin, beta 4, X chromosome): (TS16, RNA in situ) PMID:14516662

Structure: bulbus cordis rostral half endocardial lining
Identifier: EMAPA:16695
Parent terms: part of bulbus cordis rostral half; part of bulbus cordis endocardial lining
